microRNA set: alphav-beta3 integrin-IGF-1-IGF1R complex
Species: Homo sapiens
Database: miEAA, miRPathDB GO Cellular component mature

microRNAs (5):
- hsa-miR-133a-3p
- hsa-miR-196a-5p
- hsa-miR-98-5p
- hsa-miR-192-5p
- hsa-miR-539-5p
